regulation of AMPA receptor activity (GO:2000311)
Caenorhabditis elegans, WormEnrichr library GO Biological Process GeneRIF Predicted zscore

Set type: genes predicted for the term from their co-expression with genes already linked to it

Genes (200):
tmem-132, tpan-1, pdl-1, snn-1, nrsn-1, jip-1, kcnl-4, prhg-1, snet-1, Y54G2A.26, egl-47, arcp-1, ser-7, cal-4, dgk-5, ndrr-2, nlp-99, F46C5.4, ncx-4, npr-29, lim-4, mfsd-6, glc-3, rab-3, C34B4.3,
glb-24, lgc-56, kcnl-1, ceh-24, unc-1, ptl-1, tyra-2, frpr-2, tyra-3, qui-1, F28E10.1, F02C12.2, mec-9, gpr-158, cab-1, unc-10, shk-1, lgc-31, mec-7, cha-1, unc-46, npr-16, T27A10.2, cest-19, rbf-1,
gbb-2, kvs-2, npr-27, unc-41, lgc-57, unc-17, dop-5, daf-37, unc-14, npr-43, sto-6, pll-1, unc-103, sul-2, sol-1, nlp-18, kcnl-3, cah-2, ser-2, acr-12, C29H12.6, unc-49, pgal-1, sphr-1, lron-6,
dop-3, ZK54.3, sre-23, dop-1, lge-1, T28D6.5, ZC581.9, cah-6, T10G3.8, unc-79, T06G6.3, pde-4, Y53F4B.12, kin-1, syd-1, dop-2, F44G4.7, tag-180, nlp-21, pdf-1, drn-1, twk-17, fmil-1, npr-3, ilcr-1,
R13H7.2, F32B4.5, trk-1, K02F2.5, jnk-1, cdka-1, snt-7, npr-7, flp-27, hif-1, apt-9, acr-2, W05H12.1, flp-19, F59F5.5, daf-5, sue-1, dmsr-8, znf-474, marc-5, nlp-14, kvs-3, flp-1, acy-2, F25E5.16,
glr-5, VM106R.1, nlp-13, H10E21.5, unc-2, rga-6, sipa-1, glb-25, npr-2, unc-18, cat-1, unc-9, flp-9, pag-3, H01G02.3, rgs-6, egl-21, abts-3, cho-1, mec-17, mec-3, F07A5.4, lgc-58, frm-8, oig-5,
T13A10.2, clh-2, irk-1, K09E4.4, sbt-1, lgc-39, twk-43, lgc-38, Y73F8A.5, seb-3, ckk-1, ZK265.7, F54C9.7, madd-4, zig-5, R02D5.6, rgs-3, DH11.5, lron-5, C03H5.6, unc-58, F10E7.9, unc-25, B0563.6, nssp-70,
pde-1, ssr-2, ZC443.4, sto-2, Y106G6G.2, H10D18.5, exp-2, str-38, tbc-8, cpna-5, shw-1, snt-3, lgc-4, F54G2.1, nrx-1, snt-4, ida-1, npr-18, rimb-1, arrd-6, gar-2, srsy-2, tsp-7, mec-18, pghm-1
